# Lipoid nephrosis

Organism: Homo sapiens
Source: DisGeNET, all sources
Class: Disease or Syndrome

Score 0.3 or more (1):
- NPHS1 (NPHS1 adhesion molecule, nephrin)

Score 0.1 to 0.3 (4):
IL13, IL17A, CDKN1A, LGALS1

Score below 0.1, mostly text-mined (45):
- IGAN1 (IgA nephropathy)
- CD80 (CD80 molecule)
- ACTN4 (actinin alpha 4)
- VEGFA (vascular endothelial growth factor A)
- NPHS2 (NPHS2 stomatin family member, podocin)
- MUC1 (mucin 1, cell surface associated)
- TLR4 (toll like receptor 4)
- TRPC6 (transient receptor potential cation channel subfamily C member 6)
- MLYCD (malonyl-CoA decarboxylase)
- ANGPTL4 (angiopoietin like 4)
- ALB (albumin)
- ANXA1 (annexin A1)
- MS4A1 (membrane spanning 4-domains A1)
- FLT1 (fms related receptor tyrosine kinase 1)
- HMBS (hydroxymethylbilane synthase)
- HPX (hemopexin)
- IL1A (interleukin 1 alpha)
- IL1B (interleukin 1 beta)
- IL4 (interleukin 4)
- IL4R (interleukin 4 receptor)
- CXCL8 (C-X-C motif chemokine ligand 8)
- IL18 (interleukin 18)
- SMAD7 (SMAD family member 7)
- MMP9 (matrix metallopeptidase 9)
- MMP14 (matrix metallopeptidase 14)
- PDCD1 (programmed cell death 1)
- RAC1 (Rac family small GTPase 1)
- RARA (retinoic acid receptor alpha)
- S100A4 (S100 calcium binding protein A4)
- CCL2 (C-C motif chemokine ligand 2)
- SLC5A2 (solute carrier family 5 member 2)
- VCAM1 (vascular cell adhesion molecule 1)
- DYSF (dysferlin)
- NRP2 (neuropilin 2)
- PER2 (period circadian regulator 2)
- LGI1 (leucine rich glioma inactivated 1)
- KL (klotho)
- HYOU1 (hypoxia up-regulated 1)
- DDN (dendrin)
- KLF15 (KLF transcription factor 15)
- KRT20 (keratin 20)
- INF2 (inverted formin 2)
- MTDH (metadherin)
- MIR150 (microRNA 150)
- MIR499A (microRNA 499a)

UMLS: C0027721
